Organism: Homo sapiens
Source: ChEA3 tissue library, adipose
Content: genes co-expressed with the factor in samples of this tissue

Co-expressed genes (300):
TAMALIN, ETS2, RHOB, RASIP1, PTP4A3, GPR4, ARID5A, DLL1, TMEM88, APOLD1, SEMA6B, GJA4, RALGDS, SLC52A3, NFATC1, KLF2, SOCS3, ID1, TLNRD1, SPNS2, DOC2B, STARD8, DHH, CSRNP1, PCDH1,
SH2D3C, JUND, TRIB1, SOCS2, HBEGF, EVA1C, SPRY1, JAG2, KIF26A, C2CD4B, TINAGL1, C11orf96, SEMA4C, KANK3, BCAM, ZFP36, KDM6B, KLF4, HYAL2, NRARP, PPP1R13B, NOS3, ZBTB46, MAP3K11, CDC42EP4,
SLC25A25, THBD, SLCO2A1, STAB1, MAP3K14, SLC12A7, PIM3, SOX18, EGFL7, SCARF1, CASKIN2, TNS2, FES, CCM2L, EPHB4, JUNB, OLFM1, CDH23, CLDN5, CLEC14A, SPSB1, ESAM, PRR29, EXOC3L2, ADAMTS4,
NOTCH1, BCL6B, NFATC2, LCN6, DAB2IP, PLIN5, TMC6, SIK1, ITGB4, PDCD1, ZNF276, PKN3, CBFA2T3, ARHGAP27, MAP3K6, CYTH1, LRRC10B, LYL1, CD93, DUSP1, GPR132, NFKBID, NHERF2, LHX6, HSPA12B,
SH3TC1, NBEAL2, FOSL2, PHF2, SELE, TIE1, ACKR1, FAM107A, PLVAP, MMRN2, PLEKHA7, IER2, MCF2L, CNTFR, C3orf36, TRIM47, HYAL1, MROH5, DCHS1, TPO, JUP, ARHGAP4, ICAM2, FAM124A, TCF15,
CHRD, UPP1, VWA1, ZFP36L1, ITPKB, USP36, PRKD2, AVPR2, AC255361.1, EFNB2, JAG1, STK40, MYH14, STX11, CH507-42P11.8, CCDC88C, ARHGAP45, SEMA3F, ADCY4, SOX7, NPDC1, C2CD4C, ADM5, ZBTB7C, TMEM255B,
SBNO2, PIK3C2B, SEMA4A, RHBDF2, SFSWAP, LTBP4, FLT1, NEURL1B, LAMA5, CRIP2, PDGFB, MYO15B, PITPNM2, HLA-F, VPS37B, PER2, ARAP3, ADGRG1, TMOD1, MPZL2, NEIL1, EHD4, RAMP2, RFX2, CDKN1C,
CDC42EP2, PALD1, PALM, GIMAP1-GIMAP5, SHE, GALNT18, ROBO4, JUN, CDH5, LIPE, MOB3C, ASPNAT, MAP3K8, ECE1, FOSB, BRD1, RAMP3, LCN10, ERF, FUT1, TMEM132C, LGI4, PHYKPL, TRARG1, LIMS2,
SEPTIN4, TCIM, WNT11, HSPA1A, GADD45B, ADAMTS9, NWD2, RBPMS, IQSEC1, IGHA1, RALGAPA2, TMEM204, COQ8A, MIDN, ARHGEF15, TNK2, UBE2CP3, PCDH12, MLLT6, FGFR1, KCNA5, ABCA3, RXRA, PNPLA2, TPPP,
GPR146, PDLIM3, PRKCH, MARCHF3, GARRE1, SIPA1, NR4A1, GNG7, DLL4, NOD1, BTG2, IL3RA, IGLV3-25, SUN2, PIK3R3, MT1M, DNAH17, IGLV1-40, DUSP8, PIM1, GIT1, PACS2, CORO7, SLCO4A1, EGR3,
PHLPP1, S1PR1, ELL, IGHV3-33, SPSB3, CPLX1, C11orf91, VSIR, MTMR9LP, CEBPD, GSDMD, LFNG, USHBP1, LINGO3, NLRP3, ATP2A3, PLEKHG3, FXYD6, ARHGEF1, HSF4, EGFL8, DIPK2B, EXOC3L1, LRRC4B, TFEB,
INHBB, MYC, NR4A3, MYO7A, PNPLA7, SETD1A, NOTCH4, ZSCAN18, YPEL3, SIGIRR, NFKBIA, ATOH8, GRK5, HLX, RP11-391L3.5, PDCL3P5, DENND3, DYSF, RNPEPL1, BAHCC1, OSM, VWF, GRB10, RGL2, PGM5

Transcription factor: SOX17 (SRY-box transcription factor 17)
